MP_RENAL_HYPOPLASIA
Mus musculus, MSigDB 2026.2.Mm, Mammalian Phenotype Ontology

decrease in the number of normal cells in normal arrangement in the kidney, typically resulting in decreased size

Exact source: MP:0003446

Members (45):
Arhgap1, Sall1, Agtr2, Plxnb2, Pax2, Eya1, Notch2, Tcf21, Bag6, Dnah5, Six1, Rdh10, Trp53, Arb2a, Bmp7, Son, Tmem132a, Crim1, Ret, Pbx1, Igf2bp1, Aldh1a2, Slit3, Dlg1, Arhgap35,
Sall4, Tfcp2l1, Six2, Gata2, Grem1, Lifr, Nos3, Ilk, Megf8, Hoxa13, Gdnf, Bmp4, Etv4, Wnt11, Maz, Acvr2b, Pds5a, Lgr4, Bcl2, 4933425B07Rik
